CLCN4
Homo sapiens, Harmonizome dataset Pathway Commons Protein-Protein Interactions

chloride channel, voltage-sensitive 4. The CLCN family of voltage-dependent chloride channel genes comprises nine members (CLCN1-7, Ka and Kb) which demonstrate quite diverse functional characteristics while sharing significant sequence homology. Chloride channel 4 has an evolutionary conserved CpG island and is conserved in both mouse and hamster. This gene is mapped in close proximity to APXL (Apical protein Xenopus laevis-like) and OA1 (Ocular albinism type I), which are both located on the human X chromosome at band p22.3. The physiological role of chloride channel 4 remains unknown but may contribute to the pathogenesis of neuronal disorders. Alternate splicing results in two transcript variants that encode different proteins. [provided by RefSeq, Mar 2012] (NCBI Entrez Gene Database, 1183)

Link: http://www.ncbi.nlm.nih.gov/gene/1183
Set type: interacting protein
Association: protein-protein associations from low-throughput or high-throughput protein-protein interaction data
Measurement: association by data aggregation

Genes (1):
ONECUT1
